Disease: neuronal ceroid lipofuscinosis 13
Species: Rattus norvegicus
Database: Rat Genome Database disease ontology annotations
Description: A neuronal ceroid lipofuscinosis that is characterized by autosomal recessive inheritance with adult onset of progressive cognitive decline and motor dysfunction leading to dementia and often early death and has material basis in homozygous or compound heterozygous mutation in the CTSF gene on chromosome 11q13.
Identifier: DOID:0110727
Synonyms: CLN13; CTSF-RELATED CONDITION; neuronal ceroid lipofuscinosis 13 Kufs type
Parent terms: is a autosomal recessive disease; is a neuronal ceroid lipofuscinosis
Evidence codes: ISO sequence orthology

Genes annotated directly (1):
- Ctsf (cathepsin F): ISO from OMIM; ISO from ClinVar PMID:16199547
